Disease: familial Mediterranean fever
Species: Rattus norvegicus
Database: Rat Genome Database disease ontology annotations
Description: An autoinflammatory disease characterized by recurrent episodes of fever and acute inflammation of the membranes lining the abdomen, joints and lungs; that has material basis in mutations in the MEFV gene, which encodes the protein pyrin.
Identifier: DOID:2987
Synonyms: benign paroxysmal peritonitis; Familial Paroxysmal Polyserositis; FAMILIAL PERIODIC FEVER; FMF; Periodic Disease; periodic diseases
Parent terms: is a autosomal genetic disease; is a Hereditary Autoinflammatory Diseases
Child terms with annotated genes: Familial Mediterranean Fever, Autosomal Dominant (1)
Evidence codes: ISO sequence orthology; ISS sequence or structural similarity

Genes annotated directly (20):
- Abcb1a (ATP binding cassette subfamily B member 1A): susceptibility, ISO PMID:24773260 | treatment, ISO PMID:17610314
- Ace (angiotensin I converting enzyme): susceptibility, ISO PMID:24680475
- Adipoq (adiponectin, C1Q and collagen domain containing): ISO PMID:20518740
- Cat (catalase): disease progression, ISO PMID:22135646
- Cyp3a2 (cytochrome P450, family 3, subfamily a, polypeptide 2): sexual dimorphism, ISO PMID:23408444
- Cyp3a62 (cytochrome P450, family 3, subfamily a, polypeptide 62): sexual dimorphism, ISO PMID:23408444
- F2 (coagulation factor II, thrombin): ISO PMID:16721492
- Has2 (hyaluronan synthase 2): ISO from OMIA PMID:1606750
- Igf1 (insulin-like growth factor 1): disease progression, ISO PMID:21428190
- Il18 (interleukin 18): ISO PMID:16273770
- Il1b (interleukin 1 beta): ISO PMID:22384525
- Il6 (interleukin 6): ISO PMID:20518740
- Inf2 (inverted formin 2): ISO from ClinVar
- Mefv (MEFV innate immunity regulator, pyrin): ISO from OMIM; ISO from ClinVar PMID:10024914; ISO from CTD PMID:15805719; 9 more
- Mthfr (methylenetetrahydrofolate reductase): susceptibility, ISO PMID:28543752
- Nod2 (nucleotide-binding oligomerization domain containing 2): severity, ISO PMID:22244368
- Pomc (proopiomelanocortin): ISO PMID:21428190
- Serpine1 (serpin family E member 1): susceptibility, ISO PMID:22736074
- Thbd (thrombomodulin): ISO PMID:17067436
- Tlr4 (toll-like receptor 4): susceptibility, ISO PMID:19445990

Shown not to apply (1):
- Abcb1a : no association, ISO PMID:23408444
